500 genes down-regulated by SARS-CoV-2 (2 MOI) in human A549 cells from GSE147507
Homo sapiens, Enrichr library COVID-19 Related Gene Sets 2021

Study: GSE147507
Set type: gene sets from coronavirus studies: infection signatures, host interactors and screen hits
Resource: https://maayanlab.cloud/covid19/

Genes (489):
AARS2, ABCB8, ACAT2, ACTN4, ADAT3, ADI1, ADRA1D, AGR2, AHSA1, ALDH16A1, ALDH4A1, ALG3, ALYREF, AMH, AMPD2, ANAPC2, ANKRD54, ANKS4B, ANXA6, AP1B1, AP1M2, AP2S1, APEX2, APOBEC3B, ARHGAP18,
ARHGEF39, ASF1B, ATAD2, ATP6V0C, ATP6V0D1, ATP6V0E2, AURKA, AURKAIP1, AURKB, AXIN2, BAAT, BAG1, BCAS1, BCL2L12, BIN1, BIRC5, BOP1, BRAT1, BRI3BP, C1QTNF6, CABLES2, CACNA1G, CACTIN, CACYBP, CALR,
CASKIN2, CAT, CBR1, CBX2, CCDC34, CCNB1, CCND3, CCNE2, CCNF, CD320, CDC20, CDC25A, CDC45, CDC6, CDCA3, CDCA5, CDCA7L, CDKN2C, CENPO, CFAP184, CHAF1A, CHAF1B, CHMP1A, CHTF18, CKB,
CKS2, CLDN2, CLEC11A, CLSPN, CLU, CLUH, CNN3, CNP, CPLX2, CPS1, CPSF1, CUEDC1, CXXC1, CXXC5, CYB5B, DACT2, DBF4B, DBI, DDX39A, DDX54, DGAT1, DGCR6, DGCR6L, DHCR24, DHCR7,
DHFR, DHX30, DIO2, DISP2, DNAAF3, DNAJA1, DNMT1, DOK4, DTL, DTYMK, E2F1, E2F7, E2F8, EBP, EDC4, EFCAB12, EHMT2, EMC10, EMC6, EMP2, ENO3, EPHB3, EPHB6, ERCC6L, ERF,
ESCO2, ESPL1, ETS2, EXO1, EXOSC4, EZH2, FADS2, FAM111B, FAM222A, FANCA, FANCG, FASN, FASTK, FBXL19, FBXL6, FCGBP, FDFT1, FDPS, FDXR, FEN1, FGFR4, FOXA1, FOXM1, FOXRED1, GADD45GIP1,
GALK1, GAS2L1, GEMIN4, GINS1, GINS2, GINS4, GLDC, GMNN, GMPPB, GPAA1, GPC1, GPRIN2, GPS1, GPX2, GTF3C1, GTF3C5, GTSE1, HABP2, HAT1, HAUS5, HCFC1, HEXIM1, HJURP, HLA-DMB, HMGCS1,
HNF4A, HNRNPL, HOXB13, HOXB6, HPDL, HS6ST1, HSP90AA1, HSPA1A, HSPA1B, HSPA8, HSPBP1, HYAL2, ICMT, IDI1, IER5L, IFFO2, IFT122, IGFBPL1, IMP3, INCENP, INF2, INHBB, INSL4, INTS1, INTS5,
IPO4, IRF2BP1, ISOC2, ITGA11, JMJD8, JUP, KANK2, KATNB1, KCNK5, KHK, KIF12, KIF18B, KIF20A, KIF22, KIF2C, KIFC1, KLHDC7A, KPNA2, KRT18, KRT4, KRT8, LIG1, LLGL2, LMNB1, LMNB2,
LRP3, LRRC14, LRRC45, LRRC59, LSS, LY6E, LYPLA2, MAD1L1, MAGED1, MAP2K6, MAP3K11, MATCAP1, MBD3, MBOAT7, MCM10, MCM2, MCM3, MCM4, MCM5, MCM6, MCM7, METRN, MGAT5B, MIF, MKI67,
MLF2, MMAB, MMP15, MPC2, MPP2, MPV17L2, MROH6, MRPL4, MRPS12, MTUS1, MUC13, MVD, MVK, MXD3, MYBL2, MYH14, MYO18A, MYRF, NACC1, NBEAL2, NCALD, NCAPD2, NCAPD3, NCAPG, NCAPH,
NCLN, NDOR1, NDUFA3, NDUFB7, NEB, NHERF1, NHERF4, NOC2L, NOC4L, NOL12, NOSIP, NPTX1, NR2F1, NR2F6, NR4A1, NRGN, NSDHL, NT5DC2, NTHL1, NTRK3, NUBP2, NUP62, NUSAP1, OLFML3, ORC1,
PACSIN1, PAQR4, PASK, PCDH9, PCNA, PCSK9, PCYT2, PDE3A, PDF, PDK2, PEBP1, PEG10, PFN1, PGP, PHB1, PHF19, PHRF1, PIF1, PIGQ, PIK3R3, PIN1, PITPNM1, PKMYT1, PKN3, PLK1,
PLXND1, POLA2, POLD1, POLE, POLR2E, POLR2L, POLRMT, POP7, POR, PPP1R16A, PPP6R1, PRADC1, PRC1, PRR15, PRR15L, PRSS23, PSMD3, RAB1B, RAB26, RABL6, RAD54L, RAD9A, RADIL, RAP1GAP, RASD1,
RAVER1, RBM14, RBM42, RECQL4, REPIN1, RFC3, RFC5, RHBDL3, RHOT2, RHPN1, RNASEH2C, RNF26, RNF40, RNF43, RNPS1, RPUSD1, RRM2, RRP36, RUVBL2, SACK1D, SAMD11, SAPCD2, SCAND1, SCARA3, SCARA5,
SDF2L1, SDHA, SELENBP1, SERPINA6, SFRP4, SFXN5, SHMT1, SHPK, SLBP, SLC12A2, SLC23A1, SLC25A1, SLC25A10, SLC25A11, SLC25A39, SLC27A3, SLC33A2, SLC35A4, SLC38A12, SLC39A3, SLC4A2, SLC61A1, SMPD4, SNAPIN, SNRNP25,
SNRNP70, SNRPD3, SP9, SPAG5, SPC24, SPC25, SPDEF, SPR, SREBF1, SRRT, SRSF2, SSNA1, SUV39H1, SYNM, TACC3, TAF6L, TAOK2, TBCD, TBL3, TBX3, TCF19, TCIRG1, TECR, TELO2, THAP7,
THEM6, THOC3, THOP1, THRA, TICRR, TIMELESS, TK1, TM4SF20, TM4SF4, TMEM109, TMEM160, TMEM201, TMEM53, TMEM97, TMT1B, TOB1, TOMM40, TONSL, TPPP3, TPX2, TRIM26, TRIM28, TROAP, TST, TTYH3,
TUBA1B, TUBA4A, TUBB4A, TUBB4B, TUBB6, TUBG1, TYMS, U2AF2, UBE2S, UBE2T, UCP2, UHRF1, UNC93B1, UNG, UPK3B, USH1C, USP5, VAMP1, VASH2, VAV3, VPS18, VTN, WDR62, WDR81, WDR90,
WFS1, WRAP53, XRCC3, ZBTB45, ZDHHC12, ZFP36L2, ZNF219, ZNF444, ZNF574, ZNF672, ZNF703, ZNF771, ZNF787, ZWINT
